Organism: Homo sapiens
Source: Human Reference Atlas ASCT+B tables
Organ: pancreas

Gene markers (4):
AIF1, MRC1, CD68, CD163

Cell type: Macrophage, pancreas
Located in: Exocrine pancreas; Islet of Langerhans
